autosomal recessive intellectual developmental disorder 63
Xenopus laevis, Alliance of Genome Resources disease annotations

An autosomal recessive intellectual developmental disorder that has material basis in homozygous mutation in the CAMK2A gene on chromosome 5q32.

Identifier: DOID:0081224
Synonyms: INTELLECTUAL DISABILITY, AUTOSOMAL RECESSIVE 63; mental retardation, autosomal recessive 63; MRT63
Parent terms: is a autosomal recessive intellectual developmental disorder
Evidence codes: IEA electronic annotation

Associated genes (1):
- camk2a.S (calcium/calmodulin dependent protein kinase (CaM kinase) II alpha S homeolog): implicated via orthology, IEA based on CAMK2A (Hsa)
